Organism: Homo sapiens
Source: ChIP-Atlas target genes
Method: ChIP-seq peaks within 1 kb of the transcription start site, averaged over public experiments; at most 1,000 genes are listed

Genes ranked by mean peak score (1000):
NPAS4, XKR7, IQSEC3, CELSR3, RAB37, L1CAM, GLRA1, MTRNR2L2, INSM2, HTR5A, RANBP3, CPLX2, EPHA10, BARHL1, MTRNR2L8, HPCA, SNAP25, CHGB, GDAP1L1, MAPK8IP2, SLC7A6OS, PRMT7, CHRM4, PCNA, VGF,
HES3, GCFC2, LEMD3, LHFPL5, CCDC92B, ABCC6, NPPB, GRM1, UNC80, SLC12A5, OGDHL, MMP24, ZNF341, PMS2, AIMP2, CDIP1, SLC39A3, VWC2L, PMVK, DTD2, SST, TIGD1, EIF4E2, KDM3A, DNAJC6,
KATNA1, HEMK2, SPOP, STX16, TMEM181, ODC1, SCGN, E2F6, PGBD5, KLF11, SPATC1L, NSUN5, NOC3L, VPS29, RAD9B, H4C12, PRKDC, MCM4, MARCHF7, ANK1, PTPRN, HECTD1, PTP4A2, AGL, PDE4C,
PRDX1, STMN3, POLR2J3, NRSN1, AIP, RABGGTA, MARCHF4, ZKSCAN2, NEURL2, CTSA, SLC25A21, SEZ6, RNF130, AATF, ANKRD36, MTF2, AP3B2, TMEM242, EPM2A, CNPY3, RFC1, CDCA7, RSPH3, LDHA, PTPRS,
EVI5, NBPF1, CYB5R4, TCAIM, IKZF3, SCFD1, PDRG1, NANP, CMTR2, NTSR2, HS3ST2, TINF2, PSMF1, GSE1, WTAP, SOD2, SRSF6, HDAC2, TMEM268, THOC3, CDK5RAP1, TM9SF1, SLBP, CHGA, ANKRD36C,
EIF2S2, NR1D1, RPS15, CEP295, RMND5A, ZNF219, UBE2Q1, SLC45A4, NHEJ1, G6PC3, HDAC4, ACTL6B, VRK2, EAPP, MRPL3, MIA2, TPH2, MRPL44, RBM28, ARL6IP1, PET117, NOP14, KAT14, GRK4, TSEN54,
CASKIN2, TTC32, IPO4, HMGA1, ESYT3, PIK3R3, KANSL3, ATP1B1, RAD50, SLC19A3, UBOX5, PCK2, NRL, FASTKD5, MED31, C17orf100, SGTA, UTP11, KCNK12, FANCL, PAQR4, WASHC1, ZNF367, IRF9, TEFM,
EBAG9, TMEM186, PMM2, ACYP2, RBM12, PEX3, ITPRID2, CPNE1, ADAT2, MRTFB, MAD1L1, SNRPB2, MFF, EIF3CL, EIF3C, RPL31, CPQ, ABCA3, DNA2, TRIM74, HEATR5A, SVOP, STX18, HBQ1, SAYSD1,
DPY19L4, BRMS1L, TMEM106B, DHRS4, MICU2, HSPA1B, RPL12, NMS, LRSAM1, CCDC88A, FAM133B, LRP6, SPAG4, GTF3C3, ECT2, BCL7B, TOB2, MRPL19, LATS1, CDC16, ZCCHC7, SRRM3, SRSF2, MFSD11, CFDP1,
TBC1D13, ANKEF1, PGRMC2, COQ8A, TRIM44, MAP2K2, KIAA1958, HSDL2-AS1, SPRYD4, SNRPD1, SCAND1, PSMD6, NUBP1, DNAH14, NPM1, MIS18BP1, MED23, CD2AP, AARS2, TMX4, ZC3H6, TOMM5, PPP1R3C, WASHC2C, ZSCAN12,
SLC25A10, PSMD3, NOP9, DHRS1, TCFL5, MAPRE2, ZCCHC3, POLE4, ZSCAN16, PPP4R3B, PHOSPHO2, OPRM1, COQ9, CIAPIN1, CFAP210, SEC23A, CPNE4, CIMIP6, ANKRD36B, ATF7-NPFF, ATF7, TSGA10, MTMR2, E2F3, C2orf15,
SCG3, HM13, WDR36, SMIM26, STAT1, SNRPB, SLC25A11, RNF167, DHRS4L2, THTPA, ENOSF1, CKLF-CMTM1, CKLF, URGCP, UBE2D4, PSMD7, PDE1C, HES6, CENPA, PALB2, EIF2D, DCTN5, APMAP, AKTIP, SPAG16,
CFL2, USP14, HAAO, ZNF292, UGGT1, TUBGCP3, TRA2B, SCAPER, RBM18, MRRF, MORN2, DHX57, COPS7B, CERS6, C14orf119, ACIN1, TOB1, STAT3, NPRL2, NME6, CYB561D2, LRP2BP, CNTRL, C5, ANKRD37,
ZFP1, PSMD14, PAH, TMEM18, CUL7, AP1G2, UBFD1, RUSF1, RBL1, LAMP1, H3C3, EARS2, SEC14L1, RBM45, NUP50, MRPL21, LRRC59, IGHMBP2, STAMBP, NOMO2, CDC27, TMEM216, GOPC, STT3B, KRI1,
G2E3, CTNNB1, AGMAT, WBP2, VPS16, PCED1A, MOB4, GOLT1A, NOB1, SRSF7, PDP2, GDAP1, USPL1, SRP19, MTHFD1, HMGB1, RNF187, EXD2, TOMM22, ORC2, EEF1AKMT1, DENR, ARF3, ZNF337, MBIP,
FAM177A1, FUCA2, EIF3B, THG1L, PLEKHM3, IFT52, ID2, EZH1, COMMD1, NAGK, MRS2, MDP1, FAAH, AAR2, UFL1, TMEM177, RNASEH1, LIMS1, IDH3B, AP3S2, TRIP4, KCNB1, TRMT6, MCM8, CBX1,
RRP1B, NFU1, HSF2BP, H4C15, H4C14, COQ7, CBS, CBFA2T2, TTPAL, TEX14, RPS7, RAD51C, CSE1L, WDR70, TMEM217, TBC1D22B, SDR39U1, CCDC107, C4B_2, C4B, PRKRA, PKP4, PJVK, MRPS5, LTV1,
AK2, TMX3, PCIF1, MSH5, CCDC102B, CBFB, AKAP19, ADSL, RIF1, SNAP47, JMJD4, ARL17B, ARL17A, ANKRD18A, MXD1, GJA10, ATP5F1E, ZNFX1, TUBD1, SNX5, RPS6KB1, RABL2B, MGME1, KCTD13, KAT6A,
GINS1, EXOSC3, CCNL1, XYLB, SAR1B, OLA1, NCK1, LSM2, HUS1, ZKSCAN8, WASHC4, DDX46, ADAT1, UBE2D3, LMCD1, EBPL, CLN5, CISD2, SYNJ1, SMG1, NSUN3, NFYB, MYH7B, GSS, GEMIN2,
DHFR2, SLC35A3, SPATA33, FARSB, EFCAB13, CNPPD1, CDC37L1, BCL7C, ZNF23, WDR89, MNAT1, KIZ, C6orf136, ACAD9, TUBA1B, GCA, ATRN, ANAPC1, AMZ2, SARAF, NFATC3, ITFG2, FUS, FLOT1, COG7,
CHCHD2, DCAF11, USP30, UBXN4, TOP3B, NID1, MRPL58, TSLIG3B, BIRC5, SLC25A36, PSMD12, ZNF473, VRK3, PTDSS1, MTERF3, MRPL52, DUS2, DDX28, SNX17, PIP4P1, MANBAL, INTS2, EIF2B4, AGPS, ZNF627,
TNPO1, MAGEF1, XKR4, USP40, SCAMP5, RPS19, PGAM5, LSM14A, FTCDNL1, CCT2, ATXN7L3B, ZBTB9, USP4, TSEN15, TRAPPC6B, TOP1, TOMM34, LOC389831, DDX56, LUC7L, HMGCS1, FBXL17, ZFHX2, TMEM70, TAF3,
SRCAP, SLC8B1, SLC35H1, SLC25A4, METTL3, LOC730183, H2AX, DCP1A, PRMT5, NUCLEOLIN, DR1, ALCAM, TMEM230, HARS2, HARS1, GTF3C6, FRA10AC1, EXOC2, DCAF8, KIF16B, CEP126, ATIC, ABCF1, ZSCAN26, RGPD8,
RGPD5, NUDT3, NDUFA10, DBI, COPS8, C2orf76, ARL6, THUMPD2, SLC35F5, MRPL39, DDX1, CCT4, RPL13, POLR3E, MAVS, CYP20A1, CRELD1, ARL4D, ZNF205, TIPIN, RTEL1, NUP54, EIF2B3, CLTC, ASXL1,
ANKRD34C, TTI1, TAF5, RPRD1B, PCID2, MIPOL1, CUL4A, BUD13, ATP5MC2, SP2, DCLRE1C, SELENOT, GPSM3, TFRC, SLC10A7, GOLGA8A, ALG1, XRN2, RGPD6, POLG, KAAG1, DCDC2, ZNF451, DYNLT2, HNRNPF,
ERMARD, BTBD10, RAB18, PRKN, PIGF, PACRG, CRIPT, UQCC6, ATP5MF-PTCD1, ATP5MF, RPN2, RPL37A, NDUFS7, MROH8, MC1R, LONP2, DNER, ADAM17, ABCC11, XKR9, SLC35E2A, PBLD, NDUFAB1, LACTB2, HNRNPH3,
MTIF2, TRAPPC12, TBC1D15, PCNX4, MOCS3, LOC112694756, DPM1, CWC25, CTNNBL1, FAABTP, STX6, SETD6, RNF6, KLHDC4, KAT5, GMCL1, ESCO1, ERLEC1, DHX40, DELE1, DDX21, CCNC, ASB3, WDR11, TACO1,
NDUFAF1, GPR158, DHX33, ARIH1, AFF4, TMEM169, PRRC2B, PECR, NBN, KAT7, IPO13, CALM1, ATP5MC3, POLR1B, GLO1, PEX39, ATP5MJ, VTA1, NOL7, NMBR, GFPT1, CEP20, ZNF629, STK16, SRSF1,
SLTM, PEDS1-UBE2V1, PEDS1, MPC2, GLB1L, FBLL1, EMC9, DCAF6, BBS5, TRPM7, TAMM41, MPHOSPH10, MCEE, LUC7L3, ERGIC3, COPS3, THUMPD3, PNPT1, PCSK9, MRPL17, ERCC6L2, DHDDS, ACSL3, TANGO6, RMDN2,
MRPL53, DNAJC11, ZNF621, ZBTB45, TTLL4, TMEM45B, THAP5, LRRC61, EXOC6B, DNAJB9, ANO10, ACTR3C, ABHD5, PAFAH1B2, NOL10, MAN2C1, C10orf88, RPS10-NUDT3, RPS10, MRPL10, LRRC46, ZNF624, TMEM41A, SLC35A1, PRPF40A,
PHF3, LAMTOR5, GRIA2, FOXJ3, CDC14B, CD302, ARL6IP6, WDR33, TRIM25, SRP54, RIOX1, PSMA1, ICAM1, H4C11, EIF3A, DPY30, ABCB6, SMPDL3A, PPT2, PPP1R9A, NQO2, ITGAV, HNRNPC, CFAP20, ZNF497,
COMMD2, ALDH3A2, WDR35, RNF149, NDUFS3, KCTD7, KBTBD4, IMP4, HAUS4, GLS, CRNKL1, CFAP61, VMA22, UCKL1, TRMT11, TNS1, TASP1, ERLN, SLC24A1, SELENOW, RNF146, MRPL40, INTS14, HIRA, DNAJA2,
CPPED1, CCDC126, ATAD2, YTHDF1, TAF1B, SYS1, STAT5B, SLC30A6, HINT3, DDX19B, CEP68, C1GALT1C1, BLM, ATP6V1H, AARS1, ZBTB49, SOX6, SLC26A2, RPTOR, NELFA, MSH2, LYAR, LRRCC1, HSPE1-MOB4, HSPE1,
HSPD1, DIS3L2, C11orf58, ZFYVE27, TRDMT1, TAF7, SOS1, LAPTM4A, FAM227B, EXOC3, ETNK1, ETAA1, DTWD1, COPS7A, UPF3A, TMED4, SUMF1, STK25, NIP7, CRH, COG8, ZSCAN9, ZNF414, WWOX, UBE2Z,
PNN, MAZ, DLAT, CRLS1, USP47, TOMM6, TDG, P4HA1, MKLN1, HEATR5B, GTF3C5, GPATCH11, FNIP1, CTR9, PEBP1, VPS33A, IFNAR1, H3-3B, DHRS4L1, C6orf89, ZNF26, TRAF6, TBC1D19, SEC13, RAG1,
PYURF, PIGY, MARCHF8, HERC3, HBS1L, DSN1, QNG1, KICS2, NREP, ISM1, ZNF391, WFDC3, TRMO, HCFC2, GLT8D2, GAR1, DNTTIP1, COX18, CNEP1R1, UQCC1, UCHL3, SLC25A19, SDCBP, LCLAT1, H4C2,
GTF3C4, GNPDA2, FBXO33, DDX31, COMMD6, SMARCD2, RPS15A, MAD2L1BP, INTS12, GSTCD, FCHO2, COPB1, CLK1, C1QBP, AKAP10, AGPAT5, STIP1, NOCT, MARCHF6, AGBL3, PREPL, KDM8, GOSR2, FANCD2, CAMKMT,
TRIAP1, STAM2, SRSF11, MRPL38, H4C5, EEF1AKMT4-ECE2, EEF1AKMT4, ALG3, AASDH, PTPN1, NDUFA6, MMADHC, CC2D2B, ACTR5, TMF1, RANBP6, RAE1, MDM4, LRP10, ATXN2L, TSLIG1, YIPF4, TMA16, RBBP4, NEU4,
LYPLAL1, GLS2, FANCA, ATG16L1, AKAIN1, ZZEF1, STARD4, PRR3, OCEL1, NEK3, LYRM2, GNL1, ELOVL1, DDX18, CYB5D2, CTSH, TRPC4AP, SUPT7L, SLC4A1AP, GARS1, FABP1, CYP27A1, CCNDBP1, TIMELESS, DYNC1I2,
DARS1, TRIM67, PNPO, LINGO2, KNOP1, FYCO1, ESD, DTNBP1, CLASRP, USP36, TULP3, SULT1A4, SULT1A3, SMIM15, SEC23B, PPM1D, POLR2J, PLS1, FGFBP3, ZNG1B, ANKFY1, ZC3H8, THNSL1, RIOK2, BTF3

Factor: SNAI1 (snail family transcriptional repressor 1)
